Organism: Rattus norvegicus
Source: Rat Genome Database, Mammalian Phenotype annotations

Genes whose perturbation gives this phenotype (2):
- Gla (galactosidase, alpha): PMID:34320241
- Ugt1a1 (UDP glucuronosyltransferase family 1 member A1): PMID:20323028

Phenotype: decreased mean corpuscular volume
less than the average amount of space occupied by each red blood cell, calculated from the hematocrit and red cell count, in erythrocyte indices
Identifier: MP:0002591
Synonyms: decreased MCV; low MCV; low mean corpuscular volume; reduced mean corpuscular volume
Parent terms: is a abnormal mean corpuscular volume
